Gene class: Elevated expression in Myonuclei (cell type) (part 2 of 2)
Species: Homo sapiens
Database: Human Protein Atlas

Genes, continued:
- MN1: (cell type enhanced, 254.4 nCPM)
- MNAT1: (cell type enhanced, 593.1 nCPM)
- MRLN: (cell type enhanced, 45.5 nCPM)
- MROH8: (cell type enhanced, 67.7 nCPM)
- MRPL19: (cell type enhanced, 254.3 nCPM)
- MRS2: (cell type enhanced, 114.7 nCPM)
- MSANTD1: (cell type enhanced, 13.3 nCPM)
- MSH4: (cell type enhanced, 85.5 nCPM)
- MSRB3: (cell type enhanced, 517.1 nCPM)
- MSS51: (cell type enriched, 120.8 nCPM)
- MTFMT: (cell type enhanced, 101.3 nCPM)
- MUSK: (cell type enhanced, 92.4 nCPM)
- MYBPC1: (group enriched, 14831.0 nCPM)
- MYBPC2: (group enriched, 280.6 nCPM)
- MYH1: (group enriched, 706.2 nCPM)
- MYH2: (group enriched, 699.1 nCPM)
- MYH4: (group enriched, 7.0 nCPM)
- MYH7: (group enriched, 1585.1 nCPM)
- MYH7B: (group enriched, 582.0 nCPM)
- MYH8: (group enriched, 16.5 nCPM)
- MYL2: (group enriched, 879.8 nCPM)
- MYL3: (group enriched, 729.5 nCPM)
- MYLK2: (cell type enriched, 194.7 nCPM)
- MYLK3: (cell type enhanced, 210.4 nCPM)
- MYLK4: (cell type enhanced, 165.2 nCPM)
- MYO18A: (cell type enhanced, 371.0 nCPM)
- MYO18B: (group enriched, 1232.2 nCPM)
- MYOD1: (group enriched, 16.9 nCPM)
- MYOG: (group enriched, 31.8 nCPM)
- MYOM1: (group enriched, 3793.5 nCPM)
- MYOM2: (group enriched, 115.0 nCPM)
- MYOM3: (group enriched, 685.8 nCPM)
- MYOT: (cell type enriched, 3614.6 nCPM)
- MYOZ1: (group enriched, 381.0 nCPM)
- MYOZ2 (myozenin 2): (group enriched, 351.6 nCPM)
- MYOZ3: (group enriched, 165.4 nCPM)
- MYPN: (cell type enriched, 2111.1 nCPM)
- N4BP2L2: (cell type enhanced, 1847.5 nCPM)
- NAA25: (cell type enhanced, 248.9 nCPM)
- NAA50: (cell type enhanced, 355.4 nCPM)
- NDUFAF5: (cell type enhanced, 108.4 nCPM)
- NEB: (group enriched, 22433.1 nCPM)
- NEDD4: (cell type enhanced, 524.7 nCPM)
- NEK10: (cell type enhanced, 552.9 nCPM)
- NEO1: (cell type enhanced, 631.1 nCPM)
- NEU3: (cell type enhanced, 90.3 nCPM)
- NEXN: (cell type enhanced, 2709.1 nCPM)
- NFATC3: (cell type enhanced, 359.8 nCPM)
- NFS1: (cell type enhanced, 24.7 nCPM)
- NIPSNAP2: (cell type enhanced, 406.4 nCPM)
- NIPSNAP3B (nipsnap homolog 3B): (cell type enhanced, 57.7 nCPM)
- NKAIN1: (cell type enhanced, 31.8 nCPM)
- NKAIN2 (sodium/potassium transporting ATPase interacting 2): (cell type enhanced, 1355.4 nCPM)
- NME9: (cell type enhanced, 102.3 nCPM)
- NMNAT1: (cell type enhanced, 107.7 nCPM)
- NMNAT3: (cell type enhanced, 152.7 nCPM)
- NMRK2: (group enriched, 165.3 nCPM)
- NMUR2: (cell type enhanced, 9.8 nCPM)
- NNT: (cell type enhanced, 472.1 nCPM)
- NODAL: (cell type enhanced, 8.8 nCPM)
- NOL3: (cell type enhanced, 115.4 nCPM)
- NOS1: (cell type enriched, 889.9 nCPM)
- NPHP1: (cell type enhanced, 568.1 nCPM)
- NPIPA5: (cell type enhanced, 1.3 nCPM)
- NPIPA6: (cell type enhanced, 3.4 nCPM)
- NPIPA9: (cell type enhanced, 1.6 nCPM)
- NPSR1: (cell type enhanced, 13.2 nCPM)
- NR2C1 (nuclear receptor subfamily 2 group C member 1): (cell type enhanced, 172.4 nCPM)
- NR3C1: (cell type enhanced, 691.5 nCPM)
- NRAP: (group enriched, 1072.1 nCPM)
- NREP: (cell type enhanced, 206.6 nCPM)
- NRF1: (cell type enhanced, 339.4 nCPM)
- NRG4: (cell type enhanced, 126.0 nCPM)
- NRIP2: (cell type enhanced, 8.7 nCPM)
- NT5C1A: (cell type enhanced, 27.1 nCPM)
- NT5C2 (5'-nucleotidase, cytosolic II): (cell type enhanced, 1164.1 nCPM)
- NTMT2: (cell type enhanced, 3.0 nCPM)
- NUDT13 (nudix hydrolase 13): (cell type enhanced, 70.6 nCPM)
- NXN: (cell type enhanced, 446.6 nCPM)
- NXPE3: (cell type enhanced, 148.7 nCPM)
- NYAP2: (cell type enhanced, 88.2 nCPM)
- OBSCN (obscurin, cytoskeletal calmodulin and titin-interacting RhoGEF): (cell type enhanced, 2490.1 nCPM)
- OIP5: (cell type enhanced, 131.4 nCPM)
- OMD: (cell type enhanced, 60.0 nCPM)
- OR3A3 (olfactory receptor family 3 subfamily A member 3): (cell type enhanced, 1.5 nCPM)
- OSBPL11: (cell type enhanced, 255.1 nCPM)
- OSBPL6 (oxysterol binding protein like 6): (cell type enhanced, 664.7 nCPM)
- OSBPL9: (cell type enhanced, 801.7 nCPM)
- OTOGL: (cell type enhanced, 82.7 nCPM)
- OVOL3: (cell type enhanced, 2.2 nCPM)
- P2RX6: (cell type enhanced, 55.3 nCPM)
- P2RY2 (purinergic receptor P2Y2): (cell type enhanced, 25.1 nCPM)
- P4HA1: (cell type enhanced, 565.9 nCPM)
- P4HA3: (cell type enhanced, 71.9 nCPM)
- PAAF1: (cell type enhanced, 126.1 nCPM)
- PADI2: (cell type enhanced, 231.4 nCPM)
- PAIP2B: (cell type enhanced, 102.0 nCPM)
- PALLD: (cell type enhanced, 2714.2 nCPM)
- PALMD: (cell type enhanced, 461.6 nCPM)
- PAM: (cell type enhanced, 1098.5 nCPM)
- PANK1: (cell type enhanced, 131.1 nCPM)
- PARVB: (cell type enhanced, 227.5 nCPM)
- PCBD2: (cell type enhanced, 254.5 nCPM)
- PCDHGA1: (cell type enhanced, 9.0 nCPM)
- PCMTD1: (cell type enhanced, 567.4 nCPM)
- PCNT (pericentrin): (group enriched, 757.7 nCPM)
- PDE4D: (cell type enhanced, 8670.8 nCPM)
- PDE4DIP: (cell type enhanced, 1537.8 nCPM)
- PDE5A (phosphodiesterase 5A): (cell type enhanced, 310.9 nCPM)
- PDE7A: (cell type enhanced, 924.3 nCPM)
- PDIK1L: (cell type enhanced, 54.9 nCPM)
- PDLIM3: (cell type enhanced, 4134.7 nCPM)
- PDLIM5: (cell type enhanced, 5563.8 nCPM)
- PDZRN3: (cell type enhanced, 624.5 nCPM)
- PEBP4: (cell type enhanced, 1086.2 nCPM)
- PER3: (cell type enhanced, 369.4 nCPM)
- PERM1: (group enriched, 76.7 nCPM)
- PFKFB1: (group enriched, 241.7 nCPM)
- PFKM: (cell type enhanced, 175.1 nCPM)
- PFN2: (cell type enhanced, 71.0 nCPM)
- PGM1: (cell type enhanced, 368.0 nCPM)
- PGM5: (cell type enhanced, 219.2 nCPM)
- PHEX: (cell type enhanced, 69.1 nCPM)
- PHKA1: (cell type enhanced, 181.8 nCPM)
- PHKG1: (group enriched, 431.5 nCPM)
- PHTF2: (cell type enhanced, 629.3 nCPM)
- PIR: (cell type enhanced, 224.2 nCPM)
- PITX2: (cell type enhanced, 34.7 nCPM)
- PITX3: (cell type enhanced, 12.4 nCPM)
- PKD1L1: (cell type enhanced, 55.6 nCPM)
- PKD2L2: (cell type enhanced, 88.6 nCPM)
- PKDCC: (cell type enhanced, 80.1 nCPM)
- PKIA: (cell type enhanced, 269.2 nCPM)
- PKNOX2: (cell type enhanced, 127.6 nCPM)
- PLA2G4C: (cell type enhanced, 462.1 nCPM)
- PLAAT1: (cell type enhanced, 78.9 nCPM)
- PLCD4: (group enriched, 370.6 nCPM)
- PLIN5 (perilipin 5): (cell type enhanced, 177.4 nCPM)
- PLK5: (cell type enhanced, 39.0 nCPM)
- PLN: (cell type enhanced, 207.3 nCPM)
- PLPP7: (cell type enhanced, 282.1 nCPM)
- PM20D1: (cell type enhanced, 12.6 nCPM)
- PM20D2: (cell type enhanced, 202.7 nCPM)
- PNPLA7: (cell type enhanced, 98.2 nCPM)
- POMT1: (cell type enhanced, 72.8 nCPM)
- POPDC1: (cell type enhanced, 119.5 nCPM)
- POPDC2: (group enriched, 41.0 nCPM)
- POPDC3: (cell type enhanced, 98.3 nCPM)
- PPARGC1A: (cell type enhanced, 525.0 nCPM)
- PPARGC1B: (cell type enhanced, 284.4 nCPM)
- PPDPFL: (group enriched, 271.1 nCPM)
- PPFIA4: (cell type enhanced, 43.9 nCPM)
- PPP1R12B: (cell type enhanced, 1549.6 nCPM)
- PPP1R1C: (group enriched, 191.7 nCPM)
- PPP1R27 (protein phosphatase 1 regulatory subunit 27): (group enriched, 5.2 nCPM)
- PPP1R3A: (group enriched, 583.4 nCPM)
- PPP1R3C: (cell type enhanced, 393.4 nCPM)
- PPP2R3A: (cell type enhanced, 1307.1 nCPM)
- PPP3CB: (cell type enhanced, 417.3 nCPM)
- PPP3CC: (cell type enhanced, 778.4 nCPM)
- PPTC7: (cell type enhanced, 319.4 nCPM)
- PRAMEF20: (cell type enriched, 1.1 nCPM)
- PREP: (cell type enhanced, 184.4 nCPM)
- PRKAA2: (cell type enhanced, 481.8 nCPM)
- PRKAG3: (group enriched, 50.4 nCPM)
- PRKCQ: (cell type enhanced, 413.3 nCPM)
- PRKG1: (cell type enhanced, 4254.4 nCPM)
- PRKN: (cell type enhanced, 1513.7 nCPM)
- PRKRIP1: (cell type enhanced, 294.5 nCPM)
- PRMT7: (cell type enhanced, 108.9 nCPM)
- PROB1: (cell type enhanced, 10.1 nCPM)
- PRPF40B: (cell type enhanced, 156.3 nCPM)
- PRR16 (proline rich 16): (cell type enhanced, 413.2 nCPM)
- PRRX1: (cell type enhanced, 448.6 nCPM)
- PRSS48: (cell type enhanced, 47.6 nCPM)
- PSKH1: (cell type enhanced, 50.7 nCPM)
- PTGFR: (cell type enhanced, 38.1 nCPM)
- PTP4A1: (cell type enhanced, 81.9 nCPM)
- PTPN14: (cell type enhanced, 512.1 nCPM)
- PTPN3: (cell type enhanced, 344.1 nCPM)
- PUS10: (cell type enhanced, 93.0 nCPM)
- PUS7: (cell type enhanced, 102.5 nCPM)
- PXDNL: (cell type enhanced, 127.8 nCPM)
- PYDC1 (pyrin domain containing 1): (cell type enhanced, 1.9 nCPM)
- PYGM: (cell type enriched, 357.6 nCPM)
- PYGO1: (cell type enhanced, 142.4 nCPM)
- PZP (PZP alpha-2-macroglobulin like): (cell type enhanced, 74.7 nCPM)
- QKI: (cell type enhanced, 3258.7 nCPM)
- R3HDM2: (cell type enhanced, 744.5 nCPM)
- RAB30: (cell type enhanced, 91.4 nCPM)
- RAD52: (cell type enhanced, 144.2 nCPM)
- RALGAPA2: (cell type enhanced, 1448.9 nCPM)
- RANBP10: (cell type enhanced, 164.3 nCPM)
- RAPSN: (cell type enhanced, 44.8 nCPM)
- RASA4B (RAS p21 protein activator 4B): (cell type enriched, 160.7 nCPM)
- RASGRP3: (cell type enhanced, 457.1 nCPM)
- RBFOX1: (cell type enhanced, 2310.7 nCPM)
- RBL1: (cell type enhanced, 156.9 nCPM)
- RBM24: (cell type enriched, 1607.1 nCPM)
- RBM28: (cell type enhanced, 147.3 nCPM)
- RCAN2: (cell type enhanced, 1221.5 nCPM)
- RCL1: (cell type enhanced, 265.0 nCPM)
- RCOR3: (cell type enhanced, 540.0 nCPM)
- RCSD1: (cell type enhanced, 166.0 nCPM)
- REELD1: (cell type enhanced, 1.8 nCPM)
- REEP1: (cell type enhanced, 202.1 nCPM)
- RETREG1: (cell type enhanced, 410.4 nCPM)
- RETSAT: (cell type enhanced, 94.2 nCPM)
- RFX7: (cell type enhanced, 638.8 nCPM)
- RGMA: (cell type enhanced, 73.6 nCPM)
- RHOBTB1: (cell type enhanced, 526.9 nCPM)
- RHOT1: (cell type enhanced, 377.9 nCPM)
- RIF1: (cell type enriched, 3994.3 nCPM)
- RILPL1: (cell type enhanced, 354.6 nCPM)
- RNF111 (ring finger protein 111): (cell type enhanced, 488.4 nCPM)
- RNF115: (cell type enhanced, 579.2 nCPM)
- RNF122: (cell type enhanced, 141.5 nCPM)
- RNF146: (cell type enhanced, 168.4 nCPM)
- RNF34: (cell type enhanced, 197.2 nCPM)
- RNLS: (cell type enhanced, 351.9 nCPM)
- RNPC3: (cell type enhanced, 354.4 nCPM)
- RORA: (cell type enhanced, 3994.2 nCPM)
- RORC: (cell type enhanced, 75.7 nCPM)
- RPL3L: (cell type enriched, 352.0 nCPM)
- RPP14: (cell type enhanced, 11.1 nCPM)
- RPS6KB1: (cell type enhanced, 149.2 nCPM)
- RPS6KL1: (cell type enhanced, 31.5 nCPM)
- RPUSD4: (cell type enhanced, 55.9 nCPM)
- RRAGD: (cell type enhanced, 144.0 nCPM)
- RSPO3: (cell type enhanced, 90.2 nCPM)
- RTN2: (cell type enhanced, 107.4 nCPM)
- RTN4IP1: (cell type enhanced, 73.7 nCPM)
- RUSC2: (cell type enhanced, 345.1 nCPM)
- RXRG: (cell type enhanced, 22.3 nCPM)
- RYR1: (cell type enriched, 3145.9 nCPM)
- RYR3: (cell type enhanced, 1899.2 nCPM)
- SACS: (cell type enhanced, 516.4 nCPM)
- SAMD4A: (cell type enhanced, 1443.5 nCPM)
- SBK1: (cell type enriched, 218.4 nCPM)
- SCGB2B2: (cell type enhanced, 168.9 nCPM)
- SCN1B: (cell type enhanced, 58.4 nCPM)
- SCN2B: (cell type enhanced, 7.5 nCPM)
- SCN4A: (cell type enriched, 170.5 nCPM)
- SEC31B: (cell type enhanced, 34.6 nCPM)
- SEMA3G: (cell type enhanced, 8.7 nCPM)
- SEMA6C (semaphorin 6C): (cell type enhanced, 180.8 nCPM)
- SESN1: (cell type enhanced, 1614.7 nCPM)
- SETBP1: (cell type enhanced, 756.6 nCPM)
- SFRP4: (cell type enhanced, 86.7 nCPM)
- SFXN4: (cell type enhanced, 193.5 nCPM)
- SGCD: (cell type enhanced, 2979.1 nCPM)
- SGCG: (cell type enhanced, 946.8 nCPM)
- SHOX: (cell type enhanced, 11.0 nCPM)
- SIM2: (cell type enhanced, 50.5 nCPM)
- SIRT4: (cell type enhanced, 28.0 nCPM)
- SIRT5: (cell type enhanced, 118.4 nCPM)
- SIX1 (SIX homeobox 1): (cell type enhanced, 149.2 nCPM)
- SIX4: (cell type enhanced, 49.5 nCPM)
- SLC16A10: (cell type enhanced, 1010.3 nCPM)
- SLC16A4: (cell type enhanced, 110.1 nCPM)
- SLC19A2: (cell type enhanced, 254.1 nCPM)
- SLC20A2 (solute carrier family 20 member 2): (cell type enhanced, 1452.7 nCPM)
- SLC22A3: (cell type enhanced, 192.6 nCPM)
- SLC22A4: (cell type enhanced, 125.6 nCPM)
- SLC25A12: (cell type enhanced, 702.0 nCPM)
- SLC25A20: (cell type enhanced, 94.8 nCPM)
- SLC25A30: (cell type enhanced, 79.6 nCPM)
- SLC25A34: (cell type enhanced, 63.0 nCPM)
- SLC25A36: (cell type enhanced, 409.2 nCPM)
- SLC25A4: (cell type enhanced, 362.7 nCPM)
- SLC25A42: (cell type enhanced, 182.5 nCPM)
- SLC27A1: (cell type enhanced, 139.1 nCPM)
- SLC28A2: (cell type enhanced, 21.3 nCPM)
- SLC29A2: (cell type enhanced, 172.9 nCPM)
- SLC2A4: (cell type enhanced, 1.1 nCPM)
- SLC2A5: (cell type enhanced, 35.3 nCPM)
- SLC35E4 (solute carrier family 35 member E4): (cell type enhanced, 37.8 nCPM)
- SLC36A2: (group enriched, 737.6 nCPM)
- SLC38A3: (cell type enhanced, 34.0 nCPM)
- SLC47A1: (cell type enhanced, 123.9 nCPM)
- SLC49A4: (cell type enhanced, 327.3 nCPM)
- SLC60A2: (cell type enhanced, 468.8 nCPM)
- SLC6A7: (cell type enhanced, 11.4 nCPM)
- SLC7A2: (cell type enhanced, 662.0 nCPM)
- SLC7A6: (cell type enhanced, 318.2 nCPM)
- SLC7A6OS: (cell type enhanced, 155.9 nCPM)
- SLC8A3: (cell type enhanced, 433.8 nCPM)
- SLCO5A1: (cell type enhanced, 603.7 nCPM)
- SLN: (group enriched, 129.3 nCPM)
- SMAD3: (cell type enhanced, 586.8 nCPM)
- SMARCD3: (cell type enhanced, 135.5 nCPM)
- SMCO1 (single-pass membrane protein with coiled-coil domains 1): (cell type enriched, 47.4 nCPM)
- SMG1: (cell type enhanced, 462.9 nCPM)
- SMIM8: (cell type enhanced, 150.4 nCPM)
- SMPX: (group enriched, 216.0 nCPM)
- SMTNL1: (cell type enriched, 109.1 nCPM)
- SMTNL2: (cell type enhanced, 163.5 nCPM)
- SMYD1: (group enriched, 392.8 nCPM)
- SMYD4: (cell type enhanced, 79.4 nCPM)
- SNAI3: (cell type enhanced, 45.3 nCPM)
- SNED1 (sushi, nidogen and EGF like domains 1): (cell type enhanced, 500.1 nCPM)
- SNTA1: (cell type enhanced, 204.2 nCPM)
- SNX1: (cell type enhanced, 567.8 nCPM)
- SNX21: (cell type enhanced, 69.2 nCPM)
- SORBS1: (cell type enhanced, 1611.1 nCPM)
- SOX6 (SRY-box transcription factor 6): (cell type enhanced, 1739.9 nCPM)
- SPATA22: (cell type enhanced, 73.3 nCPM)
- SPATS2: (cell type enhanced, 394.3 nCPM)
- SPDYE1: (cell type enhanced, 43.7 nCPM)
- SPDYE12: (cell type enhanced, 9.7 nCPM)
- SPDYE2: (cell type enhanced, 168.1 nCPM)
- SPDYE21: (cell type enhanced, 49.7 nCPM)
- SPDYE2B: (cell type enhanced, 10.5 nCPM)
- SPDYE5: (cell type enhanced, 37.3 nCPM)
- SPDYE6: (cell type enhanced, 12.8 nCPM)
- SPEG: (cell type enhanced, 187.4 nCPM)
- SPIN2A: (cell type enhanced, 4.2 nCPM)
- SPOP: (cell type enhanced, 312.5 nCPM)
- SPPL2A: (cell type enhanced, 740.0 nCPM)
- SPRY3: (cell type enhanced, 301.4 nCPM)
- SPTB: (cell type enhanced, 310.1 nCPM)
- SRL: (cell type enriched, 626.6 nCPM)
- SRPK3: (cell type enhanced, 53.3 nCPM)
- SSUH2: (cell type enhanced, 29.8 nCPM)
- ST3GAL1: (cell type enhanced, 307.1 nCPM)
- ST8SIA5: (cell type enhanced, 32.7 nCPM)
- STAC3: (group enriched, 358.7 nCPM)
- STBD1: (cell type enhanced, 3.5 nCPM)
- STIM1: (cell type enhanced, 525.6 nCPM)
- STRIP2: (cell type enhanced, 112.8 nCPM)
- STRIT1: (group enriched, 104.1 nCPM)
- STYXL2: (cell type enhanced, 261.7 nCPM)
- SUGCT: (cell type enhanced, 260.7 nCPM)
- SVIL: (cell type enhanced, 4264.9 nCPM)
- SYNC: (cell type enhanced, 145.7 nCPM)
- SYNM: (cell type enhanced, 204.7 nCPM)
- SYNPO: (cell type enhanced, 196.5 nCPM)
- SYNPO2 (synaptopodin 2): (cell type enhanced, 974.7 nCPM)
- SYNPO2L: (group enriched, 90.5 nCPM)
- SYPL2: (cell type enriched, 427.8 nCPM)
- SYT2: (cell type enhanced, 67.8 nCPM)
- TAC4: (cell type enhanced, 16.8 nCPM)
- TACC2 (transforming acidic coiled-coil containing protein 2): (cell type enhanced, 1541.2 nCPM)
- TAFA3: (cell type enhanced, 17.6 nCPM)
- TAL2: (cell type enhanced, 2.8 nCPM)
- TAPT1: (cell type enhanced, 204.1 nCPM)
- TAS1R1: (cell type enhanced, 19.2 nCPM)
- TBC1D3D: (group enriched, 1.3 nCPM)
- TBC1D4: (cell type enhanced, 961.0 nCPM)
- TBC1D8: (cell type enhanced, 812.7 nCPM)
- TBCE: (cell type enhanced, 20.5 nCPM)
- TBX15: (cell type enhanced, 315.5 nCPM)
- TCAIM (T cell activation inhibitor, mitochondrial): (cell type enhanced, 200.0 nCPM)
- TCEANC: (cell type enhanced, 16.2 nCPM)
- TDRD3: (cell type enhanced, 475.6 nCPM)
- TEAD1: (cell type enhanced, 1112.5 nCPM)
- TEAD4: (cell type enhanced, 139.1 nCPM)
- TECRL: (group enriched, 454.3 nCPM)
- TEF (TEF transcription factor, PAR bZIP family member): (cell type enhanced, 87.8 nCPM)
- TEX2: (cell type enhanced, 227.0 nCPM)
- TGFB2: (cell type enhanced, 123.5 nCPM)
- THRB: (cell type enhanced, 1383.3 nCPM)
- TIAM2 (TIAM Rac1 associated GEF 2): (cell type enhanced, 418.5 nCPM)
- TIGD1: (group enriched, 92.1 nCPM)
- TM6SF1: (cell type enhanced, 88.5 nCPM)
- TMCC1: (cell type enhanced, 779.6 nCPM)
- TMEM108: (cell type enhanced, 490.8 nCPM)
- TMEM120B: (cell type enhanced, 274.9 nCPM)
- TMEM131: (cell type enhanced, 606.9 nCPM)
- TMEM131L: (cell type enhanced, 811.5 nCPM)
- TMEM143: (cell type enhanced, 51.2 nCPM)
- TMEM161A: (cell type enhanced, 59.4 nCPM)
- TMEM164 (transmembrane protein 164): (cell type enhanced, 338.8 nCPM)
- TMEM182 (transmembrane protein 182): (cell type enhanced, 234.3 nCPM)
- TMEM233: (group enriched, 307.5 nCPM)
- TMEM38A: (cell type enriched, 848.0 nCPM)
- TMEM38B: (cell type enhanced, 769.9 nCPM)
- TMEM52: (cell type enhanced, 46.3 nCPM)
- TMEM65: (cell type enhanced, 440.0 nCPM)
- TMLHE: (cell type enhanced, 875.2 nCPM)
- TMOD1: (cell type enhanced, 159.6 nCPM)
- TMOD4 (tropomodulin 4): (cell type enriched, 137.4 nCPM)
- TMPRSS5: (cell type enhanced, 23.4 nCPM)
- TMPRSS9 (transmembrane serine protease 9): (cell type enhanced, 35.5 nCPM)
- TMTC1: (cell type enhanced, 512.3 nCPM)
- TNIK: (cell type enhanced, 868.4 nCPM)
- TNK2: (cell type enhanced, 115.0 nCPM)
- TNKS2: (cell type enhanced, 545.2 nCPM)
- TNNI1: (cell type enriched, 739.0 nCPM)
- TNNT1: (cell type enriched, 2183.9 nCPM)
- TOGARAM2: (cell type enhanced, 119.1 nCPM)
- TP63: (cell type enhanced, 1460.7 nCPM)
- TPD52L1: (cell type enhanced, 857.6 nCPM)
- TPM3: (cell type enhanced, 2480.5 nCPM)
- TRDN: (group enriched, 8756.3 nCPM)
- TRIM13: (cell type enhanced, 328.3 nCPM)
- TRIM45: (cell type enhanced, 24.6 nCPM)
- TRIM54 (tripartite motif containing 54): (cell type enriched, 980.5 nCPM)
- TRIM55 (tripartite motif containing 55): (cell type enhanced, 215.3 nCPM)
- TRIM7: (cell type enhanced, 175.3 nCPM)
- TRIM72 (tripartite motif containing 72): (group enriched, 232.6 nCPM)
- TRMT11: (cell type enhanced, 356.9 nCPM)
- TRPV1: (cell type enhanced, 25.5 nCPM)
- TRPV3: (cell type enhanced, 30.6 nCPM)
- TSC22D1 (TSC22 domain family member 1): (cell type enhanced, 1518.2 nCPM)
- TSHR: (cell type enhanced, 46.3 nCPM)
- TSPAN7: (cell type enhanced, 222.1 nCPM)
- TSTD3P (thiosulfate sulfurtransferase like domain containing 3, pseudogene): (cell type enhanced, 246.9 nCPM)
- TTLL11: (cell type enhanced, 293.0 nCPM)
- TTN: (group enriched, 35695.3 nCPM)
- TUBA8 (tubulin alpha 8): (cell type enhanced, 13.6 nCPM)
- TUBD1: (cell type enhanced, 103.3 nCPM)
- TUT4: (cell type enhanced, 736.5 nCPM)
- TXLNB: (group enriched, 194.5 nCPM)
- TXNRD3: (cell type enhanced, 88.6 nCPM)
- UACA: (cell type enhanced, 796.3 nCPM)
- UBE2D1: (cell type enhanced, 310.4 nCPM)
- UBE2E2 (ubiquitin conjugating enzyme E2 E2): (cell type enhanced, 1643.7 nCPM)
- UBE2G1: (cell type enhanced, 834.9 nCPM)
- UBE2QL1: (cell type enhanced, 58.3 nCPM)
- UBFD1: (cell type enhanced, 69.2 nCPM)
- UBOX5 (U-box domain containing 5): (cell type enhanced, 49.2 nCPM)
- UBR3: (cell type enhanced, 866.2 nCPM)
- UCP3: (group enriched, 34.4 nCPM)
- UGT3A1 (UDP glycosyltransferase family 3 member A1): (cell type enhanced, 19.4 nCPM)
- UNC13B: (cell type enhanced, 537.4 nCPM)
- UNC13C (unc-13 homolog C): (cell type enhanced, 820.9 nCPM)
- UNC45B: (group enriched, 82.4 nCPM)
- UQCC1: (cell type enhanced, 247.0 nCPM)
- USF3: (cell type enhanced, 158.3 nCPM)
- USO1: (cell type enhanced, 638.9 nCPM)
- USP13: (cell type enhanced, 108.5 nCPM)
- USP28: (cell type enhanced, 170.2 nCPM)
- USP54: (cell type enhanced, 1714.9 nCPM)
- USP6: (cell type enhanced, 90.2 nCPM)
- VEGFD: (cell type enhanced, 102.9 nCPM)
- VGLL2: (group enriched, 51.6 nCPM)
- VLDLR: (cell type enhanced, 61.0 nCPM)
- VPS13A: (cell type enhanced, 608.1 nCPM)
- VPS8: (cell type enhanced, 633.1 nCPM)
- VWA8: (cell type enhanced, 1172.2 nCPM)
- VWC2L: (cell type enhanced, 38.5 nCPM)
- WDPCP: (cell type enhanced, 948.9 nCPM)
- WIPF3: (cell type enhanced, 321.1 nCPM)
- XCR1: (cell type enriched, 237.0 nCPM)
- XIRP2: (cell type enhanced, 923.7 nCPM)
- XPO4: (cell type enriched, 1953.0 nCPM)
- YIPF7: (cell type enriched, 113.8 nCPM)
- YPEL2 (yippee like 2): (cell type enhanced, 270.3 nCPM)
- ZBTB16: (cell type enhanced, 1909.1 nCPM)
- ZBTB49: (cell type enhanced, 34.6 nCPM)
- ZC2HC1C: (cell type enhanced, 189.9 nCPM)
- ZC3HC1: (cell type enhanced, 71.0 nCPM)
- ZCCHC4: (cell type enhanced, 45.2 nCPM)
- ZFHX4: (cell type enhanced, 213.6 nCPM)
- ZFP3: (cell type enhanced, 24.7 nCPM)
- ZFPM2: (cell type enhanced, 1276.6 nCPM)
- ZHX1-C8orf76: (cell type enhanced, 13.8 nCPM)
- ZIC1 (Zic family zinc finger 1): (cell type enhanced, 73.4 nCPM)
- ZIC4: (cell type enhanced, 19.0 nCPM)
- ZKSCAN8P1: (cell type enhanced, 5.6 nCPM)
- ZNF106: (cell type enhanced, 710.0 nCPM)
- ZNF138: (cell type enhanced, 128.7 nCPM)
- ZNF142 (zinc finger protein 142): (cell type enhanced, 51.3 nCPM)
- ZNF146: (cell type enhanced, 222.6 nCPM)
- ZNF213: (cell type enhanced, 177.1 nCPM)
- ZNF253: (cell type enhanced, 113.0 nCPM)
- ZNF30: (cell type enhanced, 26.1 nCPM)
- ZNF302: (cell type enhanced, 181.4 nCPM)
- ZNF341: (cell type enhanced, 31.8 nCPM)
- ZNF383: (cell type enhanced, 73.8 nCPM)
- ZNF385B: (cell type enhanced, 871.7 nCPM)
- ZNF41: (cell type enhanced, 83.7 nCPM)
- ZNF423 (zinc finger protein 423): (cell type enhanced, 321.7 nCPM)
- ZNF441: (cell type enhanced, 44.2 nCPM)
- ZNF449: (cell type enhanced, 23.7 nCPM)
- ZNF500: (cell type enhanced, 13.7 nCPM)
- ZNF519: (cell type enhanced, 57.7 nCPM)
- ZNF532: (cell type enhanced, 299.2 nCPM)
- ZNF549: (cell type enhanced, 45.1 nCPM)
- ZNF556: (cell type enhanced, 46.7 nCPM)
- ZNF565: (cell type enhanced, 307.8 nCPM)
- ZNF592: (cell type enhanced, 157.3 nCPM)
- ZNF594: (cell type enhanced, 45.9 nCPM)
- ZNF638: (cell type enhanced, 1055.7 nCPM)
- ZNF680 (zinc finger protein 680): (cell type enhanced, 270.4 nCPM)
- ZNF749: (cell type enhanced, 48.5 nCPM)
- ZNF774: (cell type enhanced, 42.3 nCPM)
- ZNF784: (cell type enhanced, 21.0 nCPM)
- ZNF839: (cell type enhanced, 49.9 nCPM)
- ZNF843: (cell type enhanced, 10.5 nCPM)
- ZRANB3: (cell type enhanced, 351.5 nCPM)
- ZSCAN30: (cell type enhanced, 129.9 nCPM)
- ZSCAN31: (cell type enhanced, 98.2 nCPM)
- ZXDC: (cell type enhanced, 292.1 nCPM)
- ZYG11B: (cell type enhanced, 243.8 nCPM)
